GO term: negative regulation of cardiac muscle cell proliferation
Species: Gallus gallus
Database: Gene Ontology annotations
Description: Any process that stops, prevents, or reduces the frequency, rate or extent of cardiac muscle cell proliferation.
Identifier: GO:0060044
Synonyms: negative regulation of heart muscle cell proliferation
Parent terms: is a negative regulation of cell population proliferation; is a negative regulation of cardiac muscle tissue growth; is a regulation of cardiac muscle cell proliferation
Regulates: negatively regulates cardiac muscle cell proliferation
Aspect: biological process
Evidence codes: IEA electronic annotation; ISS sequence or structural similarity

Genes annotated directly (3):
- NOG (noggin): involved in, IEA
- TBX5 (T-box 5): involved in, IEA; ISS
- VGLL4 (vestigial like family member 4): involved in, IEA
